Organism: Homo sapiens
Source: Harmonizome dataset PFOCR Pathway Figure Associations 2024
Set type: pathway
Association: protein-pathway associations extracted from figures in published literature
Measurement: association by literature curation

Genes (11):
G6PD, GAPDH, GPI, IDH1, IDH2, ME1, ME3, MNT, MTHFD1, MTHFD2, PGD

Gene list: PMC10779351__F2
NADPH Production Pathways in Cells (Pathway Figure Optical Character Recognition, )
Study: PMC10779351
Link: https://pfocr.wikipathways.org/figures/PMC10779351__F2.html
